Gene set: LN382
Species: Homo sapiens
Database: Harmonizome dataset CCLE Cell Line Gene CNV Profiles
Description: Human glioblastoma cell line. (BRENDA Tissue and Enzyme Source Ontology, BTO_0004459)
Set type: cell line
Association: gene-cell line associations by copy number variation of gene across cell lines
Measurement: copy number variation by microarray

High copy number (241):
TMEM165, CLOCK, NMU, PDCL2, GNAI1, BLTP3B, ACSM5, GSX2, CHIC2, RPL21P44, C6orf52, SRD5A3-AS1, HIP1, KDR, SRD5A3, TYW1, COQ6, KIT, RNU6-35P, PDGFRA, MARVELD1, SFRP5, ZFYVE27, MKLN1, AVPI1,
ROR1, MIRLET7G, WDR82, TLR9, ALAS1, TWF2, PPM1M, PATJ, GLI2, PPP1CB, SPDYA, MIR221, MIR222, ZFAND6, FAH, PLB1, ACSL3, POT1, WASL, HYAL6P, HYAL4, NDUFA5, IQUB, ASB15, LMOD2,
NAALADL2, FGL2, TMEM229A, SPAM1, GPR37, LOC154872, CCDC146, TAS2R16, GSAP, RNF148, RNF133, RNY4, GNAT3, FRY, SLC13A1, APTR, FEZF1-AS1, FEZF1, PTPN12, RSBN1L, AANAT, RPL13AP17, SEMA3C, PHTF2, TMEM60,
AASS, YWHAEP1, ZNF680, ZNF107, LOC641746, PTPRZ1, LINC01005, PMS2P5, STAG3L2, GTF2IRD2, NCF1, HGF, UBE2O, CCL26, RHBDD2, MIR4651, STAG3L4, SNORA14A, PMS2P4, CCL24, POR, TMEM120A, SPDYE7P, FLJ40288, FDPSP2,
MDH2, STYXL1, RHBDF2, DTX2, ZNF138, CADPS2, ZNF117, ERV3-1, ZNF273, ZNF727, CASTOR2, RCC1L, NCF1C, GTF2IRD2B, LOC100287704, ZNF679, CCT6A3P, CLDN4, CLDN3, ABHD11, BICDL3P, METTL27, MIR4284, VPS37D, LIMK1,
TMEM270, ELN, BCL7B, MLXIPL, TBL2, PLXNA4, FZD9, BAZ1B, NSUN5P2, SRRM3, POM121, EIF4H, MIR590, UPK3BL1, LAT2, GTF2I, RFC2, POLR2J2, HSPB1, SSC4D, YWHAG, ZP3, CD36, MIR3914-1, TSPAN12,
MIR3914-2, PODXL, WNT16, ING3, GALNT17, ZNF92, ZNF735, STAG3L1, TRIM74, TRIM73, NSUN5P1, STAG3L3, NCF1B, ZNF736, ZNF733P, FKBP6, STX1A, DNAJC30, BUD23, SPDYE5, POM121C, LRRN3, CLIP2, AHCYL2, CPED1,
DTX2P1-UPK3BP1-PMS2P11, FAM3C, TPI1P2, TNPO3, PMS2P3, ZNF800, MIR592, GTF2IRD1, POMZP3, GPR85, SMIM30, SMO, TSPAN33, TRIM50, LOC407835, FSCN3, PAX4, ARF5, GCC1, GTF2IRD2P1, NSUN5, STRIP2, PPP1R3A, TMEM168, ADGRL4,
PCLO, EXOC4, DLD, ZNF277, GARIN1A, LINC01000, ATP6V1F, LOC100130705, KCP, IRF5, CALU, CCDC136, OPN1SW, METTL2B, FLNC, EIF3IP1, GARIN1B, SBDSP1, MIR129-1, LEP, SND1-IT1, IMPDH1, RBM28, PRRT4, MIR593,
SAMTOR, KCND2, SLC26A3, CBLL1, HILPDA, LAMB1, LAMB4, PMS2P9, SEMA3A, ANKRD7, LSM8, PNPLA8, SEMA3E, SYPL1, CCDC71L, CDHR3

Low copy number (214):
NYAP2 MIR214 MIR3120 MYOC MIR199A2 DNM3OS VAMP4 METTL13 PIGC NBPF15 TOP1P1 FMO6P FMO2 MIR1295B FMO3 MIR1295A GORAB PRRX1 SWT1 TIMM23 FMO4 TNFSF4 TNFSF18 PRDX6 FASLG
SUCO C1orf105 LOC730159 ANKRD45 SNORD44 GAS5 SNORD81 SNORD80 ZBTB37 GAS5-AS1 SNORD78 SNORD76 SNORD77 SNORD75 SNORD79 SNORD74 SNORD47 KLHL20 PRRC2C FMO1 RC3H1 CENPL LINC01142 NTMT2 MIR3119-1
MIR3119-2 SERPINC1 MIR3121 FLJ23867 STX6 LINC01699 IER5 DARS2 SLC9C2 RPL34-DT TOR3A GPR52 MRPS14 IVNS1ABP GS1-279B7.1 LHX4-AS1 RNF2 TRMT1L EDEM3 TSEN15 TOR1AIP2 CEP350 ACBD6 SHCBP1L RGS8
RASAL2-AS1 KIAA0040 ODR4 TPR OCLM PRG4 C1orf21 LOC100506023 SEC16B FAM20B TNN APOBEC4 ARPC5 SMG7-AS1 NCF2 SMG7 COLGALT2 QSOX1 SCARNA3 MR1 RNASEL DHX9 ZNF648 LOC284648 NPHS2
CACYBP PDC ANGPTL1 LOC730102 MIR488 FGF7P6 RGL1 TOR1AIP1 RGS16 RGSL1 LINC00272 GLUL TEDDM1 LAMC1 TEX35 MIR4424 C1orf220 NEB RALGPS2 DNM3 LAMC2 KIFAP3 PAPPA2 BRINP2 NPL
KIAA1614 HMCN1 FAM163A LHX4 CACNA1E ASTN1 MROH9 NCAM2 RASAL2 CLYBL ABL2 LINC01341 NOL10 VN1R5 MIR3916 ZNF669 LINC02897 COP1 NMNAT2 AHCTF1 OR2T29 KIF26B TDRD5 ZNF496 GCSAML-AS1
OR2C3 OR2W5 OR2B11 FBXL7 ZNF695 ZNF670 ZNF124 SCCPDH OR2M1P OR2T8 OR2L8 OR2W3 OR2AK2 NLRP3 OR13G1 OR6F1 OR2G3 OR2G2 GCSAML OR2M5 LOC255654 ZNF670-ZNF695 OR11L1 OR14A16 OR2L2
OR2L1P OR2L5 OR14I1 OR1C1 C1orf94 LOC728554 TFB2M CNST LYPD8 OR2G6 TRIM58 OR2L3 CDH2 NIBAN1 PGBD2 OR2T1 XPR1 OR2T12 OR2M2 OR2M4 OR2M3 OR2T33 OR2M7 OR14C36 OR2T6
AMY2A OR2T4 CYTOR ZNF672 ZNF692 RRN3P1 MIR3124 TNR SOAT1 LRRC37A4P SH3BP5L PRB2 OR2T34 ST8SIA1
